Organism: Rattus norvegicus
Source: Reactome, Enrichment Map gene sets
Note: members projected from human orthologs

Genes (5):
Oca2 Tyr Slc45a2 Dct Tyrp1

Pathway: Melanin biosynthesis
Identifier: R-RNO-5662702.1
